Organism: Xenopus tropicalis
Source: Alliance of Genome Resources disease annotations
Evidence codes: IEA electronic annotation

Associated genes (1):
- tbc1d2b (TBC1 domain family member 2B): implicated via orthology, IEA based on TBC1D2B (Hsa)

Disease: neurodevelopmental disorder with seizures and gingival overgrowth
A syndrome characterized by a variable phenotype primarily including seizures, gingival overgrowth, a prominent mandible or cherubism, and mental deterioration that has material basis in homozygous or compound heterozygous mutation in the TBC1D2B gene on chromosome 15q24. Other more variable features include coarse facial features, optic atrophy, sensorineural hearing loss, ataxia, hypotonia, delayed development or developmental regression, cerebellar or cerebral atrophy, and enlarged brain ventricles.
Identifier: DOID:0070651
Synonyms: NEDSGO
Parent terms: is a autosomal recessive disease; is a epilepsy; is a syndrome; is a gingival overgrowth; is a Neurodevelopmental Disorders
